ZKSCAN2 (zinc finger with KRAB and SCAN domains 2)
Homo sapiens, ChEA3, Enrichr query co-occurrence library

Content: the 300 genes that most often appear with the factor in gene lists submitted for enrichment analysis

Co-occurring genes (299):
NCOA3, EGR1, CHD6, CACNA1A, FZD9, PXDN, HHAT, FOS, LRIG1, HOOK1, XYLT1, LCOR, PDPK1, KLF12, RUNX1T1, ZFHX3, SMIM29, BCL11B, LPAR1, HOOK2, DDR2, BHLHE40, CADPS2, ROBO1, NR4A2,
PLPPR3, PCLO, DPYSL2, CDKN1A, ARID5B, NCAM1, KAT6B, FEM1C, SRCAP, RORA, LGALS12, CDK5R1, ZNF462, PCDHB16, KLF4, LHFPL3, PKN1, PTP4A3, AUTS2, ADGRL2, MELTF, TENM4, GSE1, AFF3, DDIT4,
SOX11, CELSR1, NAV2, ANK1, DUSP4, CADM1, ARRDC3, AURKB, BCL11A, DUSP6, JARID2, MEIS2, ID2, SLC7A11, EPHA4, NFIA, SMAD3, KCNMA1, SETBP1, IRS1, SERPINB8, NFIB, SRGAP1, CHD7, TRPS1,
IRS2, DNPEP, NBEA, DUSP5, ZBTB10, GABRB3, RFX3, BACH2, PRKCA, ADAMTS1, FANCA, BCL2, PIK3R1, TRAF3, CELSR3, SATB1, AHNAK, HERC1, SOX4, ALCAM, FADS1, CHD9, ANKS1B, CDH19, CELF2,
KIT, SLC8A1, PFKFB3, ABCA1, FOSL2, ANK3, THBS1, SLC7A1, MLF2, MPP2, PDE4D, PTCH1, VEGFA, CXCR4, SGK3, JAG1, SCN8A, ITM2C, FN1, NPPC, POLR1B, CAMTA1, MAP3K9, VCAN, AGO2,
ROBO2, TNIK, NFAT5, CERS6, IGF1R, GNPDA1, CREBBP, CNTNAP2, SORBS1, SERPINE2, PRNP, TET2, JUN, ADGRL3, SLIT2, LNPEP, EFNA2, ZFHX4, SRGAP3, DNMT3A, TCF7L2, PTPRD, RFX7, TNRC6C, MAP1B,
BTG2, MGAT5, PLXNA2, MDM4, SDK1, ADM, PSD3, ETS1, E2F7, SOX9, KLF6, ZC3H6, ARID1A, AFF2, FOXO3, TANC2, TLE4, NFASC, PIGU, MMP16, KITLG, EGFR, EGLN3, PBX1, ATF3,
ADNP, CXXC4, FRAS1, CREB5, CCND2, EFNB2, DLEC1, NRIP1, COLEC11, CPEB2, TGFBR3, PDGFRA, SORBS2, ZNF711, PCDH9, HEG1, PLXNA4, PLCL1, FAT4, SMG1, SHANK2, SEMA6A, PRKCSH, TOX, KMT2C,
WNK1, ATXN1, PLK2, CACNA2D3, NEDD4L, KANK1, NAV1, GRIK3, ITPR1, CITED2, ADCY1, ARID1B, TRIM36, HMCN1, KIF1B, PRICKLE2, SORL1, VPS13C, HIVEP1, ERC2, NDRG1, PRKCE, KMT2A, SYNE2, GADD45B,
FLNB, VSIG2, SLC24A2, JUNB, DST, NEGR1, RERE, ZSWIM5, MACF1, FOXP1, HIF3A, FOSB, ZFP36L1, EFNA5, DCC, ATOSA, SLC4A8, FRMD4A, HECA, INSIG1, TRIO, ST3GAL1, TRIB1, PMAIP1, ERRFI1,
FOXK1, TNKS, FGFR1, HIVEP2, YPEL2, OSER1, RREB1, CACNA1H, ZFP36L2, FGFR2, SLC7A5, GLI3, DUSP12, FGFR3, CDC7, ARRDC4, MYB, SYT7, ANK2, DNAJC6, LRP8, PITRM1, RUNX1, CACNA1E, ZMAT3,
TXNIP, EPHA7, TENM1, BCOR, AKAP6, ZSWIM6, ARK2C, NEO1, NELL2, PEG10, TSHZ3, AKAP12, PPM1E, CYFIP2, INHBA, MYLIP, ARID2, ANKRD12, TGIF1, NREP, NECTIN1, SLC38A1, KIF26B, PTPN14
